Organism: Homo sapiens
Source: Biocyc, Enrichment Map gene sets

Genes (3):
PTGS2 ALOX5 LTA4H

Pathway: aspirin triggered resolvin E biosynthesis
Identifier: PWY66-394
